Transcription factor: MEF2A (myocyte enhancer factor 2A)
Species: Homo sapiens
Database: TFLink, small-scale evidence

Targets (13):
- COX6A1 (cytochrome c oxidase subunit 6A1): inferred by curator [TRRUST]; PMID 29087512, 18222924
- JUN (Jun proto-oncogene, AP-1 transcription factor subunit): chromatin immunoprecipitation assay, inferred by curator [GTRD, ORegAnno, PAZAR, ReMap, TRRUST]; PMID 29126285, 10403485, 26578589, 18971253, 27924024, 29087512 and 1 more
- KLF2 (KLF transcription factor 2): chromatin immunoprecipitation assay, inferred by curator [FANTOM4_via_DoRothEA, GTRD, KEGG_via_DoRothEA, ReMap]; PMID 29126285, 15988006, 27899662, 20211142, 27924024
- MAPK14 (mitogen-activated protein kinase 14): chromatin immunoprecipitation assay, inferred by curator [ReMap, TRRUST]; PMID 29087512, 18073218, 29126285
- MAPK7 (mitogen-activated protein kinase 7): inferred by curator [TRRUST]; PMID 18073218, 29087512
- MEF2A (myocyte enhancer factor 2A): chromatin immunoprecipitation assay, inferred by curator [GTRD, TRRUST]; PMID 29087512, 18222924, 27924024
- MMP10 (matrix metallopeptidase 10): inferred by curator [TRRUST]; PMID 19935709, 29087512
- NFE2L1 (NFE2 like bZIP transcription factor 1): chromatin immunoprecipitation assay, inferred by curator [ReMap, TRRUST]; PMID 29126285, 29087512, 18222924
- NRF1 (nuclear respiratory factor 1): chromatin immunoprecipitation assay, inferred by curator [ReMap, TRRUST]; PMID 29126285, 29087512, 18222924
- PPARGC1A (PPARG coactivator 1 alpha): inferred by curator [TRRUST]; PMID 29087512, 18222924
- SLC2A4 (solute carrier family 2 member 4): chromatin immunoprecipitation assay, inferred by curator [GTRD, HTRI, ORegAnno, PAZAR, ReMap, TRRUST]; PMID 18198354, 29126285, 15294043, 14630949, 26578589, 18971253 and 3 more
- SOST (sclerostin): inferred by curator [TRRUST]; PMID 17696759, 29087512
- TNNI3 (troponin I3, cardiac type): chromatin immunoprecipitation assay, inferred by curator [ReMap, TRRUST]; PMID 29087512, 29126285, 10652194
